GO term: formin-nucleated actin cable assembly
Species: Canis lupus familiaris
Database: Gene Ontology annotations
Description: The aggregation, arrangement and bonding together of a set of components to form a formin-nucleated actin cable. A formin-nucleated actin cable is an actin filament bundle that consists of short filaments organized into bundles of uniform polarity, and is nucleated by formins.
Identifier: GO:0070649
Synonyms: formin-nucleated actin cable formation
Parent terms: is a parallel actin filament bundle assembly; is a formin-nucleated actin cable organization
Aspect: biological process
Evidence codes: IBA biological aspect of ancestor; IEA electronic annotation

Genes annotated directly (4):
- FMN1 (formin 1): involved in, IBA
- FMN2 (formin 2): involved in, IBA; IEA
- SPIRE1 (spire type actin nucleation factor 1): involved in, IEA
- SPIRE2 (spire type actin nucleation factor 2): involved in, IEA
